GO term: apoptotic mitochondrial changes
Species: Danio rerio
Database: Gene Ontology annotations
Description: The morphological and physiological alterations undergone by mitochondria during apoptosis.
Identifier: GO:0008637
Parent terms: is a mitochondrion organization; part of apoptotic process
Child terms with annotated genes: release of cytochrome c from mitochondria (2); mitochondrial fragmentation involved in apoptotic process (4); regulation of mitochondrial membrane permeability involved in apoptotic process (2)
Aspect: biological process
Evidence codes: IBA biological aspect of ancestor

Genes annotated directly (1):
- aifm2 (AIF family member 2, ferroptosis suppressor): involved in, IBA

Further genes annotated to more specific terms (8):
- rhot1a (ras homolog family member T1a)
- rhot2 (ras homolog family member T2)
- dnm1l (dynamin 1L)
- bnip3 (BCL2 interacting protein 3)
- bcl2b (BCL2 apoptosis regulator b)
- bnip4 (BCL2 interacting protein 4)
- bcl2l16 (BCL2 like 16)
- atg3 (autophagy related 3)
